Organism: Homo sapiens
Source: DisGeNET, curated associations
Class: Disease or Syndrome

Associated genes (10):
- NR3C2 (nuclear receptor subfamily 3 group C member 2): score 0.67; CTD, GENOMICS_ENGLAND, ORPHANET, UNIPROT; 7 papers
- GNAS (GNAS complex locus): score 0.30; CTD; 0 papers
- SCNN1A (sodium channel epithelial 1 subunit alpha): score 0.30; CTD; 1 papers
- SCNN1B (sodium channel epithelial 1 subunit beta): score 0.30; CTD; 0 papers
- SCNN1G (sodium channel epithelial 1 subunit gamma): score 0.30; CTD; 1 papers
- STX16 (syntaxin 16): score 0.30; CTD; 0 papers
- KLHL3 (kelch like family member 3): score 0.30; CTD; 1 papers
- WNK1 (WNK lysine deficient protein kinase 1): score 0.30; CTD; 1 papers
- WNK4 (WNK lysine deficient protein kinase 4): score 0.30; CTD; 1 papers
- GNAS-AS1 (GNAS antisense RNA 1): score 0.30; CTD; 0 papers

Disease: Pseudohypoaldosteronism, Type I, Autosomal Dominant
UMLS: C1449842
